Phenotype: normal cellular response to oxidative stress
Species: Schizosaccharomyces pombe
Database: PomBase single-locus phenotype annotations
Description: A cellular response phenotype observed in the vegetative growth phase of the life cycle in which the cellular response to oxidative stress is normal (i.e. indistinguishable from wild type).
Identifier: FYPO:0001485
Synonyms: normal cellular response to oxidative stress during vegetative growth; normal oxidative stress response
Parent terms: is a normal cellular response to stress during vegetative growth
Child terms with annotated genes: normal alpha,alpha-trehalase activity increase during cellular response to oxidative stress (1)

Genes whose perturbation gives this phenotype (4):
- atf1 (Atf-CREB family transcription factor Atf1): atf1-1M (amino_acid_mutation, Overexpression, cell growth assay) PMID:28652406; atf1-2A (amino_acid_mutation, Overexpression, cell growth assay) PMID:28652406; atf1-4M (amino_acid_mutation, Overexpression, cell growth assay) PMID:28652406; 2 more
- mak3 (phosphorelay sensor kinase Mak3): mak3delta (deletion, cell growth assay) PMID:27613427
- mak2 (phosphorelay sensor kinase Mak2): mak2delta (deletion, cell growth assay) PMID:27613427
- mak1 (phosphorelay sensor kinase Mak1): mak1delta (deletion, cell growth assay) PMID:27613427
